Organism: Homo sapiens
Source: Enrichr library Enrichr Libraries Most Popular Genes
Set type: genes that appear most often in gene set libraries or data types
Resource: http://amp.pharm.mssm.edu/Enrichr

Genes (140):
RPS6, FBL, NDUFB11, PEBP1, SPSB3, GNAS, CS, RPS5, MCCC1, RPS24, RAB22A, ULK2, JAK1, NDUFA9, UBE2L3, RING1, CAMK2G, B3GNT1, PPP6C, ACTG1, UBE2E1, QRSL1, RPL22, TMED10, EIF3K,
NDUFB5, RPL3, ADD1, DNAJC8, EIF5, SERF2, CD81, OXCT1, ATF4, ACAA1, TXNL1, DOLPP1, MYO5C, LSM14A, TMEM97, NSD1, CCNI, GALT, RPS10, IDH3B, VDAC3, SELENOW, AKAP8, RPS28, SETD3,
SLC22A5, BLCAP, ASAH1, PHKB, USP25, RPL23A, DNAJA3, PPIA, AP2A2, CFL1, CHCHD7, NDUFC2, PHYH, UQCRB, CKB, PABPC4, YTHDF1, WFS1, NARS1, UVRAG, SERP1, SLC25A3, HIGD2A, DYNLT3, FOXJ2,
UBE3A, MID1IP1, MYL6, UFSP2, PCM1, RPL10A, EIF3L, MDH2, PDXDC1, EEF1A1, RPL24, RASSF3, ACO2, MBP, ARRB1, DMAC2L, R3HDM2, NEDD9, HOXB5, PHB2, RPL26, NDUFB8, RAF1, EIF3H, LAPTM4A,
COX5A, TTC19, TPT1, TLE2, UBE2D2, ECH1, GTF3C2, MLX, SLC6A9, SLC35D1, ARFGAP2, RPS3A, BAG1, ATP2A2, GLO1, RPL41, RAB14, ACAD8, JTB, MSL3, GOLGB1, TPI1, CDC37L1, TM2D3, RPL39,
RPL31, TBC1D9B, POP7, GRHPR, ATP5PB, CNOT4, PUM1, MPC1, NDUFA6, TSC1, ATXN7L3B, HSD17B4, ATP5PO, LMBRD1, FGF1

Set: Disease Signatures from GEO down 2014
